Organism: Mus musculus
Source: Gene Ontology annotations
Aspect: biological process
Evidence codes: IDA direct assay; IEA electronic annotation; IMP mutant phenotype; ISO sequence orthology; ISS sequence or structural similarity

Genes annotated directly (13):
- Slc22a3 (solute carrier family 22 (organic cation transporter), member 3): acts upstream of or within, IMP PMID:15028779
- Agrp (agouti related neuropeptide): involved in, ISS; IEA; ISO
- Sct (secretin): involved in, IMP PMID:20927047; IDA PMID:30449620
- Htr2c (5-hydroxytryptamine (serotonin) receptor 2C): involved in, IMP PMID:21048120
- Nod2 (nucleotide-binding oligomerization domain containing 2): involved in, IMP PMID:35420957
- Pter (phosphotriesterase related): involved in, IMP PMID:39112712
- Sctr (secretin receptor): involved in, IMP PMID:20927047; IDA PMID:30449620
- Chrnb4 (cholinergic receptor, nicotinic, beta polypeptide 4): involved in, IEA; ISO
- Ghsr (growth hormone secretagogue receptor): involved in, IEA
- Htr4 (5 hydroxytryptamine (serotonin) receptor 4): involved in, IEA
- Chrna3 (cholinergic receptor, nicotinic, alpha polypeptide 3): involved in, ISO
- Pomc (pro-opiomelanocortin-alpha): involved in, ISS; IEA; ISO
- Galp (galanin-like peptide): acts upstream of or within, IMP PMID:18775887

Further genes annotated to more specific terms (22):
Gpr45 Spx Npff Or4m1 Mc4r Oprm1 Ghrl Ppara Nenf Lep Bbs2 Ucn Nucb2 Adcy3 Gcg Gfral Bbs4 Mkks Cartpt Cck Npy Gdf15

GO term: regulation of appetite
Any process which modulates appetite, the desire or physical craving for food.
Identifier: GO:0032098
Parent terms: is a regulation of biological quality; part of response to nutrient levels
Child terms with annotated genes: negative regulation of appetite (20); positive regulation of appetite (6)
